Phenotype: chemical compound accumulation: decreased (aspartate(1-))
Species: Saccharomyces cerevisiae S288C
Database: Saccharomyces Genome Database phenotype annotations
Parent terms: is a chemical compound accumulation: decreased

Genes whose perturbation gives this phenotype (65):
- PEX13 (peroxin PEX13): null, systematic mutation set PMID:27693354
- LTV1 (ribosome biogenesis protein LTV1): null, systematic mutation set PMID:27693354
- VIP1 (inositol polyphosphate kinase VIP1): null, systematic mutation set PMID:27693354
- RPL43A (60S ribosomal protein eL43 RPL43A): null, systematic mutation set PMID:27693354
- UCC1 (Ucc1p): null, systematic mutation set PMID:27693354
- PEX1 (AAA family ATPase peroxin 1): null, systematic mutation set PMID:27693354
- FIG4 (phosphatidylinositol-3,5-bisphosphate 5-phosphatase): null, systematic mutation set PMID:27693354
- YBR225W (uncharacterized protein): null, systematic mutation set PMID:27693354
- VPS38 (Vps38p): null, systematic mutation set PMID:27693354
- AIM22 (putative lipoate--protein ligase): null, systematic mutation set PMID:27693354
- DEG1 (pseudouridine synthase DEG1): null, systematic mutation set PMID:27693354
- PEX5 (Pex5p): null, systematic mutation set PMID:27693354
- PEP7 (phosphatidylinositol-3-phosphate binding protein): null, systematic mutation set PMID:27693354
- PEX10 (ubiquitin-protein ligase peroxin 10): null, systematic mutation set PMID:27693354
- PEX22 (ubiquitin-protein transferase activating protein PEX22): null, systematic mutation set PMID:27693354
- LIP2 (lipoyl(octanoyl) transferase LIP2): null, systematic mutation set PMID:27693354
- PEX4 (E2 ubiquitin-protein ligase peroxin 4): null, systematic mutation set PMID:27693354
- YNL324W: null, systematic mutation set PMID:27693354
- PEX19 (Pex19p): null, systematic mutation set PMID:27693354
- OCA1 (putative tyrosine protein phosphatase OCA1): null, systematic mutation set PMID:27693354
- PEX3 (Pex3p): null, systematic mutation set PMID:27693354
- SSD1 (mRNA-binding translational repressor SSD1): null, systematic mutation set PMID:27693354
- CRD1 (cardiolipin synthase): null, classical genetics, intracellular levels of aspartate reduced by 53.85% relative to wt PMID:31672571
- PEX2 (ubiquitin-protein ligase peroxin 2): null, systematic mutation set PMID:27693354
- MUB1 (MYND-type zinc finger protein MUB1): null, systematic mutation set PMID:27693354
- SUS1 (Sus1p): null, systematic mutation set PMID:27693354
- BRE5 (Bre5p): null, systematic mutation set PMID:27693354
- BUD31 (U2 snRNP complex subunit BUD31): null, systematic mutation set PMID:27693354
- VAC14 (Vac14p): null, systematic mutation set PMID:27693354
- LAT1 (dihydrolipoyllysine-residue acetyltransferase): null, systematic mutation set PMID:27693354
- HIR2 (Hir2p): null, systematic mutation set PMID:27693354
- HTD2 (hydroxyacyl-thioester dehydratase HTD2): null, systematic mutation set PMID:27693354
- YJL211C: null, systematic mutation set PMID:27693354
- YPT10 (Rab family GTPase YPT10): null, systematic mutation set PMID:27693354
- RPS27B (40S ribosomal protein eS27 RPS27B): null, systematic mutation set PMID:27693354
- IME4 (mRNA (N6-adenosine)-methyltransferase): null, systematic mutation set PMID:27693354
- ARC1 (Arc1p): null, systematic mutation set PMID:27693354
- DBP7 (putative ATP-dependent RNA helicase): null, systematic mutation set PMID:27693354
- PEX6 (AAA family ATPase peroxin 6): null, systematic mutation set PMID:27693354
- YGL152C: null, systematic mutation set PMID:27693354
- MAP1 (methionine aminopeptidase MAP1): null, systematic mutation set PMID:27693354
- MOT2 (CCR4-NOT core ubiquitin-protein ligase subunit MOT2): null, systematic mutation set PMID:27693354
- ROT2 (glucan 1,3-alpha-glucosidase ROT2): null, systematic mutation set PMID:27693354
- YCR087C-A (uncharacterized protein): null, systematic mutation set PMID:27693354
- MPC2 (mitochondrial pyruvate carrier): null, systematic mutation set PMID:27693354
- NPR3 (Npr3p): null, systematic mutation set PMID:27693354
- YPR1 (trifunctional aldehyde reductase/carbonyl reductase (NADPH)/glucose 1-dehydrogenase (NADP(+)) YPR1): null, systematic mutation set PMID:27693354
- HFA1 (acetyl-CoA carboxylase HFA1): null, systematic mutation set PMID:27693354
- PEX31 (peroxisome biogenesis protein): null, systematic mutation set PMID:27693354
- MET13 (methylenetetrahydrofolate reductase (NAD(P)H) MET13): activation, heterozygous diploid, reduction in the levels of intracellular aspartate relative to wt PMID:39496525
- MSB4 (Rab GTPase-activating protein MSB4): null, systematic mutation set PMID:27693354
- YNL198C: null, systematic mutation set PMID:27693354
- SIT4 (type 2A-related serine/threonine-protein phosphatase SIT4): null, systematic mutation set PMID:27693354
- IPK1 (inositol pentakisphosphate 2-kinase): null, systematic mutation set PMID:27693354
- SPT10 (Spt10p): null, systematic mutation set PMID:27693354
- YGL041C-B (uncharacterized protein): null, systematic mutation set PMID:27693354
- HHY1 (Hhy1p): null, systematic mutation set PMID:27693354
- HOC1 (alpha-1,6-mannosyltransferase): null, systematic mutation set PMID:27693354
- BEM2 (GTPase-activating protein BEM2): null, systematic mutation set PMID:27693354
- REG1 (protein phosphatase regulator REG1): null, systematic mutation set PMID:27693354
- PRS3 (ribose phosphate diphosphokinase subunit PRS3): null, systematic mutation set PMID:27693354
- MDJ1 (Mdj1p): null, systematic mutation set PMID:27693354
- YEL025C (uncharacterized protein): null, systematic mutation set PMID:27693354
- PEX14 (Pex14p): null, systematic mutation set PMID:27693354
- HUR1 (Hur1p): null, systematic mutation set PMID:27693354
